Organism: Homo sapiens
Source: miEAA, GO Annotations indirect mature

microRNAs (35):
- hsa-miR-128-3p
- hsa-miR-138-1-3p
- hsa-miR-148b-3p
- hsa-miR-1827
- hsa-miR-18a-5p
- hsa-miR-19a-3p
- hsa-miR-219b-3p
- hsa-miR-302f
- hsa-miR-335-5p
- hsa-miR-3664-3p
- hsa-miR-3929
- hsa-miR-4433a-3p
- hsa-miR-4478
- hsa-miR-4635
- hsa-miR-4649-3p
- hsa-miR-4668-3p
- hsa-miR-4695-5p
- hsa-miR-4722-5p
- hsa-miR-4768-3p
- hsa-miR-485-5p
- hsa-miR-510-5p
- hsa-miR-512-5p
- hsa-miR-5690
- hsa-miR-665
- hsa-miR-6780a-3p
- hsa-miR-6808-5p
- hsa-miR-6840-3p
- hsa-miR-6881-3p
- hsa-miR-6884-5p
- hsa-miR-6893-5p
- hsa-miR-7111-3p
- hsa-miR-7160-5p
- hsa-miR-877-3p
- hsa-miR-9-5p
- hsa-miR-940

microRNA set: negative regulation of B cell receptor signaling pathway (GO:0050859)
